Organism: Caenorhabditis elegans
Source: WormEnrichr library GO Biological Process AutoRIF
Set type: genes linked to the term through PubMed papers that mention both

Genes (93):
lin-32, mab-3, lin-12, cyb-3, unc-86, ref-1, gex-3, fog-1, nob-1, lag-2, lin-33, apl-1, lin-17, lin-35, dbl-1, fos-1, bro-1, flp-23, lin-29, pax-3, srap-1, hpl-2, lin-11, egl-18, flp-20,
lin-1, rol-6, let-60, pax-2, elt-6, bar-1, ceh-17, gap-1, nmy-2, elt-3, cdh-3, dre-1, zmp-1, daf-2, eor-1, let-23, lin-41, lin-22, egl-15, elt-1, cye-1, wrm-1, bcc-1, mec-3, egl-43,
swsn-4, aptf-2, blmp-1, mab-5, ceh-14, lin-18, flp-8, sli-1, nhr-25, sur-2, aptf-4, cdk-4, efl-1, him-4, cog-1, puf-9, egl-38, kin-19, lin-39, erm-1, col-19, efn-4, mat-3, lip-1, ark-1,
cyd-1, hgrs-1, wve-1, itr-1, ced-10, lin-3, fog-3, daf-16, flp-4, hbl-1, gex-2, rol-3, unc-84, rnt-1, ceh-10, sys-1, spon-1, frk-1

Set: epidermal cell differentiation (GO:0009913)
